Kinase: SLK (STE20 like kinase)
Species: Homo sapiens
Database: KEA3, prePPI library
Content: binding partners predicted by PrePPI

Interacting proteins (392):
ABI1, ABL1, ABL2, ACAP2, ACVR1, ACVR1C, AGGF1, AKT1, AMHR2, APC, APP, ARAF, ARHGEF1, ATF1, ATM, ATP1B1, ATR, ATRX, ATXN3, AURKA, BAZ1B, BCLAF1, BMPR1A, BMPR2, BMX,
BRAF, BRCA1, BRCA2, BUB1, CAMK1, CAMK2A, CAMK2B, CAMK2D, CAMK2G, CAMKK1, CAMKK2, CASK, CASP3, CCDC186, CCNA2, CCNB1, CCND1, CCNG1, CCNH, CDC42BPA, CDC42BPG, CDK1, CDK11A, CDK11B, CDK12,
CDK13, CDK14, CDK17, CDK18, CDK2, CDK4, CDK5R1, CDK6, CDK7, CDK8, CDK9, CDKL2, CHEK1, CHEK2, CHUK, CIT, CLK1, CLK2, CLK3, CLK4, CLSTN1, COPB1, CREB1, CRKL, CSNK1A1,
CSNK1D, CSNK1E, CSNK2A1, CSNK2A2, CSNK2A3, CTNNB1, CTR9, CUL3, CUL4A, CUL4B, DAPK1, DAPK2, DAPK3, DCLRE1A, DDB1, DDB2, DDR1, DDR2, DDX3X, DSTYK, DYRK1A, DYRK1B, DYRK2, EGFR, EIF2AK2,
EIF2AK4, EP300, EPHA4, EPS8, ERCC1, ERCC3, ERCC4, ERCC5, ERCC6, ESYT2, EZR, FAN1, FANCC, FER, FGFR2, FGFR4, FRK, FYN, GADD45A, GOLGA4, GRB2, GRK2, GRK5, GSK3B, GTF2H1,
GTF2H5, HDAC1, HGH1, HGS, HIPK1, HIPK2, HIPK3, HSP90AA1, HSP90AB1, HSPA4, IBTK, IGF1R, IKBKB, IKBKE, ILK, INSR, IRAK1, IRAK4, ITK, JAK1, JAK2, JAK3, KALRN, KEAP1, KIF5B,
KIT, KPNA1, KRCC1, KSR1, KSR2, LATS1, LATS2, LIG4, LIMK1, LRRK2, LTK, LYN, MACF1, MAK, MAP2K1, MAP2K3, MAP2K4, MAP2K6, MAP3K1, MAP3K10, MAP3K11, MAP3K2, MAP3K20, MAP3K21, MAP3K3,
MAP3K4, MAP3K5, MAP3K7, MAP3K8, MAP4, MAP4K3, MAP4K4, MAP4K5, MAPK1, MAPK14, MAPK15, MAPK3, MAPK6, MAPK8, MAPK9, MAPKAPK5, MAPRE1, MARK2, MARK3, MAST2, MAST3, MASTL, MATK, MDM2, MED4,
MET, MKNK1, MMS19, MNAT1, MRE11, MRPL43, MSH6, MSN, MYC, MYLK, MYLK2, NBN, NCOR1, NEIL1, NEIL2, NEIL3, NEK1, NEK11, NEK3, NEK4, NEK7, NEK9, NIPBL, NKTR, NLK,
NONO, NPM1, NRBP1, NSFL1C, NTHL1, NTRK1, NUAK2, OXSR1, PAK1, PAK2, PAK6, PCNA, PDCD6IP, PDPK1, PDZK1, PHKG1, PHKG2, PIK3CA, PIK3R1, PITHD1, PKMYT1, PKN1, PKN2, PLK1, PLK2,
PLK3, PLS3, POLD3, POLE, POLE2, PPP1CB, PPP1R12A, PPP1R2, PRKAA1, PRKACA, PRKACB, PRKAR1B, PRKAR2A, PRKAR2B, PRKCA, PRKCB, PRKCD, PRKCE, PRKCG, PRKCI, PRKCQ, PRKD1, PRKD2, PRKDC, PRP4K,
PSMD1, PSMD10, PTK2, PTPN11, RABL2A, RAD21, RAD23A, RAD23B, RAF1, RASA1, RB1CC1, RBM8A, RET, REV1, RFC1, RFC4, RFC5, RIF1, RIOK3, RIPK1, RIPK2, ROCK1, ROCK2, ROR1, RPA1,
RPA2, RPA3, RPA4, RPS6KA1, RPS6KA2, RPS6KA3, RPS6KA4, RPS6KA5, RPS6KA6, RPS6KB1, RPS6KC1, RSF1, RTN4, RYK, SCYL2, SFN, SFPQ, SGK1, SGK2, SGK3, SHC1, SHPRH, SIK1, SIK3, SIRT1,
SLC30A9, SLK, SLX4, SMC3, SMC5, SNRK, SPOPL, SQSTM1, SRC, SRPK1, SRPK2, STAT1, STAT3, STK11, STK17B, STK24, STK25, STK26, STK3, STK32B, STK38, STK38L, STK39, STK4, SUMO1,
SUMO2, SYK, TAOK1, TAOK3, TASOR2, TBCK, TBK1, TEC, TGFBR1, TGFBR2, TLK1, TLK2, TNKS2, TNNI3K, TOPBP1, TP53, TRAF6, TRIB1, TRIB3, TTBK2, TTC4, UBE2D3, UBE2N, UBR5, UHMK1,
ULK2, USP7, VCP, VRK1, VRK2, VRK3, WDR33, WEE1, XIAP, XPA, XPC, YES1, YWHAB, YWHAE, YWHAG, YWHAQ, YWHAZ
